Organism: Homo sapiens
Source: Enrichr library DisGeNET
Set type: genes associated with a disease
Resource: https://www.disgenet.org

Genes (10):
ATM BARD1 BRCA1 BRCA2 DNAI7 EGFR MUC16 NBR1 NF2 TP53

Gene set: Malignant neoplasm of fallopian tube
